# mitochondrial trifunctional protein deficiency 1

Organism: Mus musculus
Source: Alliance of Genome Resources disease annotations
Evidence codes: IEA electronic annotation

A mitochondrial trifunctional protein deficiency that has material basis in homozygous or compound heterozygous mutation in the HADHA gene, the alpha subunit of the mitochondrial trifunctional protein, on chromosome 2p23.3.The mutation affects enzyme activity due to a deficiency in all three catalytic activities of the mitochondrial trifunctional protein.

Associated genes (1):
- Hadha (hydroxyacyl-CoA dehydrogenase trifunctional multienzyme complex subunit alpha): implicated via orthology, IEA based on HADHA (Hsa)

Identifier: DOID:0070619
Synonyms: MTPD1; trifunctional protein deficiency, type 1
Parent terms: is a mitochondrial trifunctional protein deficiency
